Organism: Homo sapiens
Source: Enrichr library Rummagene transcription factors
Set type: gene sets mined from supplementary tables of open-access papers
Resource: https://rummagene.com/

Genes (10):
E2F4 ETS1 GATA1 IRF3 MYBL2 NR2F2 SIN3A SREBF2 TAL1 YY1

Gene set: PMC7426400-Data Sheet 1.docx-9-CEBPB CEBPB
Study: PMC7426400
